HUTU80 SMALL INTESTINE
Homo sapiens, Enrichr library Cancer Cell Line Encyclopedia

Set type: genes highly expressed in a cancer cell line relative to other lines
Resource: https://portals.broadinstitute.org/ccle/home

Genes (178):
ADAM2, ANOS1, ARB2A, ASB5, ASPNAT, ASXL3, AXIN2, BTG4, C2CD4C, CABS1, CACNA2D2, CALB2, CALHM5, CASKIN1, CAVIN2, CCDC160, CEP112, CERS1, COX7A1, DACH1, DKK2, DLG4, DLGAP1, DNAJC24, DPF1,
DPPA2, DPYD, DSC1, DSG1, ECEL1, EDNRA, ELFN1, EPHA5, EPHA7, EPOP, EPYC, ERBB4, ESRRG, FAM171B, FGD5, FGF10, FGF20, FGF8, GABRA2, GABRB1, GALNT16, GASK1B, GCG, GJA3, GPC3,
GPR155, HOATZ, HOXA2, HOXA4, HOXB4, HOXB8, HSD17B14, IL17RD, JPH3, KCNJ2, KCNJ2-AS1, KCNJ4, KERA, KIAA0825, KITLG, KLHL14, KRTAP4-7, KRTAP4-9, LCA5, LEMD3, LGI1, LHX2, LIM2, LINC00327, LINC00472,
LOC100130502, LOC100144602, LOC100192378, LOC100505601, LOC100506013, LOC100506108, LOC100506226, LOC100506718, LOC100507461, LOC100507520, LOC100507547, LOC152586, LOC646168, LOC730098, LRRC4C, LRRTM4, LTK, MAP3K4, MAPK11, MEIS3, MELTF-AS1, MEOX2, MGC45800, MICU3, MIR1915HG,
MMP10, MMRN1, MTM1, MUC7, NATD1, NDST4, NEBL, NKX3-2, NPM3, NR2F1, NR5A2, ODAD1, ODZ3, OR52D1, OSR2, OTX2, PAGE4, PALM3, PAX6, PCDH18, PCDH9, PHF6, PI15, PLEKHG2, POC1B,
PPFIA2, PRRT2, PTPRZ1, RASL10A, RBM20, RBPMS2, REEP2, ROBO2, RSPH4A, SAGE1, SALL4, SELE, SEMA3E, SFTA1P, SHC2, SIK2, SIX3, SKIDA1, SLC17A7, SLF1, SLIT2-IT1, SMR3A, SMR3B, SNCA, SOX2,
SOX8, SP5, SP8, SPATA2L, SSPOP, SYPL2, TMEFF2, TMEM184C, TMEM41B, TMEM88, TNFRSF19, TSPAN16, TSPYL1, ULK4, USP27X, UTF1, WNT16, WTIP, ZFHX4, ZFP14, ZNF248, ZNF442, ZNF503, ZNF503-AS2, ZNF519,
ZNF540, ZNF771, ZNF865
